# SP4 (Sp4 transcription factor)

Organism: Homo sapiens
Source: ChEA3 tissue library, breast
Content: genes co-expressed with the factor in samples of this tissue

Co-expressed genes (300):
CTDSPL2, NPAT, PTPN4, CREB1, BLOC1S5, BARD1, MIER1, STK4, CEP44, LIN54, DENND4A, MOB1A, POLK, USP37, ZNF148, RAB33B, CCSAP, XRN1, DCUN1D1, STAU2, RFX3, TBC1D15, STRN, NSUN3, POT1,
ZNF451, PAPOLG, ZNF800, SEPTIN7, ZNF564, FGFR1OP2, CEP97, LZIC, LRRC8B, RP11-705C15.2, ZNF184, MAP3K2, ZNF267, ARMC8, STAG1, MPHOSPH9, NXT2, MBNL1, CCP110, G2E3, STK17B, ZNF280C, CEP57L1, SCLT1, ZNF644,
TTC5, RLF, ATF2, RO60, SNX13, BLTP3B, SMCHD1, RMND5A, EPS15, SLF1, KLHL28, STX17, C5orf22, SSX2IP, ACAP2, FOXN2, ZNF28, VCPIP1, USF3, MCUR1, ATE1, SRFBP1, TBC1D31, C2orf69, PHF3,
ZNF468, ZNF678, RAD1, MATR3, CCDC91, ATF7IP, ATAD2B, HNRNPLL, CDC42SE2, CSNK1G3, MTPAP, CEP57, STIL, ZZZ3, MGA, PWWP2A, ANKRD28, WDR76, FBXO5, MSL2, DYRK1A, TTC33, FAM76B, PPM1A, RYBP,
RCHY1, CCDC7, KIAA1586, DCK, EXOC6, DBR1, ZBTB14, GDAP2, CNEP1R1, TIFA, SPAST, SWT1, SENP1, DR1, HELQ, MBNL3, PHACTR2, CEP350, FYB1, ZFR, CENPK, YAF2, ARL13B, ERCC6L2, RLIM,
AFG2A, QTMAN, ESCO2, ZNF124, SLA2, GTPBP8, ICE2, DENND4C, GPBP1, YIPF6, RNF138, FAF1, ZC3H6, METTL4, VMA21, CYRIB, MKLN1, PCGF5, EIF4E, INO80D, SMU1, BRWD3, TMED8, BTF3L4, STYX,
KBTBD2, TMEM106B, CCSER2, CNST, ZNF14, PHF6, TEC, KIF2A, EML4, PDIK1L, TBL1XR1, P2RY10, GMCL1, ZNF845, OTULINL, CFAP418, FBXL4, TNFAIP8, CAPZA2, KIAA1143, ASTE1, RABGAP1L, ZBTB11, SGTB, SENP5,
EPB41, PRKAA1, POC1B, ZNF367, ZBTB35, LRRC37B, STX7, ARL5A, ZMYM1, ELF2, TPP2, LIN7C, ERBIN, ASF1A, TBPL1, SENP7, DMAC2L, C21orf91, APPL1, CEP192, CEP135, FAM117B, ALMS1, CCDC18, ASCC1,
METTL14, GTF2A1, CAAP1, NIPBL, ABRAXAS1, AMN1, KLHL15, NIN, ARB2A, SETX, ZNF619, NDUFA5, AL356053.1, SIRT1, ZNF85, CGRRF1, THUMPD1, OXR1, MOB1B, AFTPH, PDCD10, CDC73, ABHD17B, RICTOR, KNL1,
RIF1, ZNF507, PMS1, CDC40, AQR, C6orf62, PDCL, MAGOHB, LNPEP, ENPP7P8, TTC39B, PTPRC, DCP2, TSNAX, STAM2, SYDE2, HACD4, SNRNP48, PDS5B, DRC8, RC3H2, OXNAD1, FNIP1, ZBTB24, C1GALT1,
FIGNL1, SGO2, RP11-632K20.7, FANCM, PHTF2, SGMS1, RAB21, TTLL7, PRKD3, ZMYM5, KLHL8, SBNO1, MOB4, TUBGCP4, ALG10B, PRKCB, BLM, CEP70, TAF2, VPS26C, TENT5C, GPATCH11, CD96, DNAJB14, ICE1,
ZBTB34, CEP19, MTF2, NEK4, MIB1, BRCA2, MIS18BP1, HAUS2, RAB8B, ZCCHC4, JAK2, SP3, NUP155, RBM27, RMI1, VAPA, BET1, ISCA1, PRTFDC1, CEP20, TET2, STXBP3, COG5, DCLRE1A, PTBP3
